# Fkbp9

Organism: Mus musculus
Source: miEAA, miRTarBase mature

microRNAs (3):
- mmu-miR-202-5p
- mmu-miR-380-3p
- mmu-miR-742-3p
